# CCDC12

Organism: Homo sapiens
Source: miEAA, NPInter mature

microRNAs (25):
hsa-miR-1205, hsa-miR-1207-3p, hsa-miR-1226-3p, hsa-miR-1286, hsa-miR-1305, hsa-miR-1306-3p, hsa-miR-135b-5p, hsa-miR-138-2-3p, hsa-miR-1913, hsa-miR-193b-3p, hsa-miR-205-5p, hsa-miR-219a-5p, hsa-miR-223-3p, hsa-miR-3151-5p, hsa-miR-3160-3p, hsa-miR-3166, hsa-miR-326, hsa-miR-4260, hsa-miR-4270, hsa-miR-4294, hsa-miR-486-3p, hsa-miR-532-3p, hsa-miR-593-3p, hsa-miR-767-3p, hsa-miR-92a-2-5p
